Organism: Mus musculus
Source: miEAA, miRWalk GO mature

microRNAs (12):
- mmu-miR-106b-5p
- mmu-miR-124-3p
- mmu-miR-134-5p
- mmu-miR-141-3p
- mmu-miR-149-5p
- mmu-miR-17-5p
- mmu-miR-200a-3p
- mmu-miR-203-3p
- mmu-miR-20a-5p
- mmu-miR-30e-5p
- mmu-miR-425-5p
- mmu-miR-92a-3p

microRNA set: GO0048646 anatomical structure formation involved in morphogenesis
